histone H4K20me2 reader activity
Caenorhabditis elegans, Gene Ontology annotations

A histone reader that recognizes a histone H4 dimethylated at lysine 20.

Identifier: GO:0140005
Parent terms: is a histone H4 reader activity
Aspect: molecular function
Evidence codes: IBA biological aspect of ancestor

Genes annotated directly (1):
- hsr-9 (Protein hsr-9): enables, IBA
